# GLMP (glycosylated lysosomal membrane protein)

Organism: Homo sapiens
Source: ChEA3 tissue library, muscle
Content: genes co-expressed with the factor in samples of this tissue

Co-expressed genes (300):
GBA1, TCTN3, TM9SF1, APOBEC3C, SCPEP1, GRN, TAX1BP3, HPS1, PEPD, MTX1, SELENOM, VAT1, ERGIC3, LRP10, LDOC1, NPC2, FEZ1, MXRA8, NMRAL1, NAGLU, RABAC1, MGAT4B, SHISA5, TRIP6, ADH5,
IFI27L2, S1PR2, CHST14, AGTRAP, TTC8, PERP, AP3S1, CHID1, TSPAN4, MAN2B2, SLC10A3, MAN2B1, PIGT, MESD, CDIPT, LAMP1, PGLS, EFEMP2, GLB1, RAB13, SLC29A3, VKORC1, ARSA, DNASE2, CD99,
HEXB, MARVELD1, CTSA, G6PD, SLC35B2, SLC2A10, EDEM2, TPP1, PMM1, SDF4, RAB34, IFT52, DAP, HEXA, EVA1B, MANBAL, CD81, CRTAP, GPR137B, FUCA2, TM2D2, PIANP, SMPD1, SGSH, BASP1,
CORO1B, FBXO17, B3GNT9, ATP6AP2, CLIP3, DENND10, STAT6, FNDC4, ANXA4, CSTB, MMP2, LAYN, NCSTN, RECK, TIMP2, RNPEP, NUMBL, CAPN5, TMEM115, ATP6V0E1, TRIM46, FTL, IDUA, ATP8B2, LTBR,
SLC1A5, CLTA, EPS8L2, HS1BP3, SSH3, CERS2, BAX, ERP29, VASN, SERP2, CACNB3, RETREG2, RAB36, TRADD, TPST1, METRNL, CBLN3, SHKBP1, TXNDC12, KDSR, GPR108, SSR2, SPATA18, MPZL1, PI4K2A,
CPT1C, TWSG1, TMEM179B, MGST1, PPIB, CAMK2N1, CHST7, DOLK, PRAF2, TMEM98, TBPL1, NUDT5, TRPV4, ADM, TNFRSF1A, GPR176, NUDT18, CYB5R3, APRT, BDH2, RRAS, CTTN, PAQR7, ETHE1, PLEKHO2,
CLEC11A, PRR13, ALG1, GJD3, SNX33, AK8, NR2F1, YIPF3, PLBD2, ANKRD13C-DT, SLC66A3, SCAMP4, S100A11, FGFR1, CLSTN1, MAPK7, PRCP, PCOLCE, TAGLN2, NFATC4, EMILIN1, TCF21, DHRSX, C9orf50, PPM1M,
GNPDA1, IFITM3, LEPROT, RAB29, IFITM2, TMEM35A, FAM174C, MAPK3, RAB5C, BMP4, RARG, GPNMB, CNN2, DPAGT1, SLC39A1, GNAI2, SLC39A13, MRGPRF, CBR1, CREB3, DPM2, MGAT1, C1RL, ABC13-48559800H2.1, C1R,
TALDO1, TSPO, DDOST, SCARF2, NAALADL1, TPBG, NADK, GALNS, SSR4, DCTD, MMP14, TMEM43, SLC75A1, PIK3R2, CABLES1, MEA1, MYO1D, PYCARD, SLC67A1-AS, LY6E, CNPY4, CD151, TLCD1, P3H3, F2RL2,
NEK6, BNIP3L, LGALS3, LAPTM4A, MINPP1, FXYD5, NRSN2, NIPAL3, DDB2, RNH1, PRSS12, GRINA, PDCD6, HEBP1, CHPF2, FAM180A, PCDHGA12, SLC38A10, GPX1, DIPK1A, PRTFDC1, BAD, SLC35B3, MFAP4, EMP3,
LRRC43, CALHM2, SPTSSA, NFE2L2, FOXF2, SLC35C1, TMEM243, EHD2, TRIOBP, TOR1A, TMEM54, PSAP, IGFBP4, TOR4A, ARPC1B, TRAF7, CERCAM, ABHD12, TWIST2, MTHFD1L, APH1B, SYDE1, PRRT1, TSNAXIP1, PRDX4,
PIGV, GEMIN8, NECAP2, C14orf119, REXO2, TCEAL9, CREB3L1, IKBKG, SLC25A43, GLT8D2, PIERCE1, METTL27, NEU1, LOXL1, GLT8D1, POFUT2, SELENOF, STEAP1, SGCE, NBL1, C1S, CYBA, RAB31, APMAP, MMP17
